Set: nucleoside
Species: Homo sapiens
Database: Harmonizome dataset GeneRIF Biological Term Annotations
Set type: biological term
Association: gene-biological term associations from literature-supported statements describing functions of genes
Measurement: association by literature curation

Genes (54):
POLL, SLC29A2, TLR8, PRIM1, DCK, LOC647275, MAPKAPK2, DGUOK, SLC28A2, HINT1, TPH1, TGM2, ENTPD1, NME2, APOBEC3G, CFTR, RGS19, DPYD, P2RY12, TP53, MAPDA, ADK, NME7, SLC29A3, ADA,
MT-ND2, ALB, ADORA2A, SLC22A1, ABCC10, APRT, TYMP, APEX1, SLC28A1, PNP, ATR, SLC29A1, NUDT18, NME1, TLR7, KCNN4, RRM1, MAPK1, POLG, GDI2, TK1, RRM2, SLC22A6, SAMHD1, CHEK1,
SLC28A3, YLPM1, ENTPD2, TLR9
